Organism: Homo sapiens
Source: PanglaoDB
Organ: Reproductive
Germ layer: Mesoderm

Canonical markers (36):
ALDH1A3, CYP17A1, SLC9A8, SMOC2, INHBA, PDE8A, ALDH1A1, VIT, IGF2, STAR, SULT1E1, EDNRA, NOS1, LCN2, IGFBP5, PRLR, FABP9, DLK1, GAS6, HSD17B3, GPRC6A, GJA1, HSD11B2, PTGDS, LHCGR,
CFD, HSD3B1, ESRRG, THBS2, INSL3, PLAUR, IGF1, ADAM21, CYP11A1, IGFBP3, PTCH1

Other markers (18):
- ACSBG1 (acyl-CoA synthetase bubblegum family member 1)
- ASS1 (argininosuccinate synthase 1)
- CALB2 (calbindin 2)
- CXCL10 (C-X-C motif chemokine ligand 10)
- CYP19A1 (cytochrome P450 family 19 subfamily A member 1)
- CYP26B1 (cytochrome P450 family 26 subfamily B member 1)
- DHCR7 (7-dehydrocholesterol reductase)
- GATA4 (GATA binding protein 4)
- INHA (inhibin subunit alpha)
- KISS1 (KiSS-1 metastasis suppressor)
- LEP (leptin)
- MAFB (MAF bZIP transcription factor B)
- MLANA (melan-A)
- NR5A2 (nuclear receptor subfamily 5 group A member 2)
- RLN1 (relaxin 1)
- RLN2 (relaxin 2)
- RLN3 (relaxin 3)
- TAC1 (tachykinin precursor 1)

Cell type: Leydig cells
